# GOBP_REGULATION_OF_AUTOPHAGOSOME_ASSEMBLY

Organism: Homo sapiens
Source: MSigDB 2026.2.Hs, GO biological process

regulation of autophagosome assembly

Members (45):
ATG2A, ATM, BECN1, C9orf72, CHEK2, ELAPOR1, FEZ1, FEZ2, IFT20, IFT88, LRRK2, LRSAM1, MOAP1, MTM1, MTMR3, MTOR, NUPR1, PHF23, PIKFYVE, PINK1, PIP4K2A, PIP4K2B, PIP4K2C, RAB1B, RAB3GAP1,
RAB3GAP2, RAB5A, RALB, RNF5, SCFD1, SEC22B, SH3GLB1, SMCR8, SNX18, SNX30, SNX4, SNX7, TBC1D12, TBC1D14, TMEM39A, TRIM32, UBQLN2, USP33, WDR45, WIPI1

Exact source: GO:2000785
